Organism: Danio rerio
Source: Alliance of Genome Resources curated wild-type expression
Aspect: zebrafish anatomy

Genes expressed here (12):
- adm2a (adrenomedullin 2a): (Larval:Protruding-mouth, RNA in situ) PMID:19166982
- cga (glycoprotein hormones, alpha polypeptide): (Hatching:Long-pec, RNA in situ) PMID:21249182
- gli1 (GLI family zinc finger 1): (Pharyngula:Prim-15, RNA in situ) PMID:19056374
- lhx3 (LIM homeobox 3): (Pharyngula:Prim-15, RNA in situ) PMID:19056374
- nkx2.2a (NK2 homeobox 2a): (Pharyngula:Prim-15, RNA in situ) PMID:19056374
- pcsk1nl (proprotein convertase subtilisin/kexin type 1 inhibitor, like): (Larval:Protruding-mouth, RNA in situ) PMID:19166982
- pomca (proopiomelanocortin a): (Hatching:Long-pec, RNA in situ) PMID:19056374; (Hatching:Long-pec, RNA in situ) PMID:18514643; 1 more
- prl (prolactin): (Hatching:Long-pec, RNA in situ) PMID:19056374; (Hatching:Long-pec, RNA in situ) PMID:16339273; 1 more
- scg3 (secretogranin III): (Larval:Protruding-mouth, RNA in situ) PMID:19166982
- slc16a9a (solute carrier family 16 member 9a): (Larval:Protruding-mouth, RNA in situ) PMID:19166982
- tbx19 (T-box transcription factor 19): (Pharyngula:Prim-15, RNA in situ) PMID:25489906
- tshba (thyroid stimulating hormone subunit beta a): (Hatching:Long-pec, RNA in situ) PMID:21249182

Further genes annotated to more specific terms (15):
adcyap1a dio2 dmrta2 drd2a drd2b drd2l fshb gh1 gper1 kiss1ra lhb pcna pgr pomcb tnksb

Structure: pars anterior
The anterior portion of the adenohypophysis. Comprised of the proximal and rostral pars anterior.
Identifier: ZFA:0001195
Synonyms: pars distalis
Parent terms: is a anatomical entity; is a portion of tissue; part of adenohypophysis
Child terms with annotated genes: rostral pars anterior (12); proximal pars anterior (13)
